Organism: Homo sapiens
Source: Gene Ontology annotations
Aspect: biological process
Evidence codes: IC inferred by curator; IDA direct assay; NAS non-traceable author statement

Genes annotated directly (4):
- PLAUR (plasminogen activator, urokinase receptor): involved in, NAS PMID:3920216
- PLAU (plasminogen activator, urokinase): involved in, NAS PMID:3920216
- FAP (fibroblast activation protein alpha): involved in, IC PMID:17317851
- APOH (apolipoprotein H): involved in, IDA PMID:16480936

Complexes and other annotated entities (1):
- uPA-uPAR complex: involved in, NAS PMID:3920216

Further genes annotated to more specific terms (13):
F11, F12, F2, HRG, KLKB1, PLAT, PLG, SERPINE1, SERPINF2, THBD, THBS1, USF1, VTN

GO term: regulation of fibrinolysis
Any process that modulates the frequency, rate or extent of fibrinolysis, an ongoing process that solubilizes fibrin, resulting in the removal of small blood clots.
Identifier: GO:0051917
Parent terms: is a regulation of blood coagulation
Regulates: regulates fibrinolysis
Child terms with annotated genes: negative regulation of fibrinolysis (12); positive regulation of fibrinolysis (4)
